# X15695

Organism: Homo sapiens
Source: Probes & Drugs

Targets (12):
- CYP1A2 (cytochrome P450 family 1 subfamily A member 2): biochemical pActivity 6.05
- CYP2C19 (cytochrome P450 family 2 subfamily C member 19): biochemical pActivity 5.0
- CYP2C9 (cytochrome P450 family 2 subfamily C member 9): biochemical pActivity 5.35
- CYP3A4 (cytochrome P450 family 3 subfamily A member 4): biochemical pActivity 4.85
- LMNA (lamin A/C): biochemical pActivity 4.45
- NFKB1 (nuclear factor kappa B subunit 1): biochemical pActivity 5.35
- NFKB2 (nuclear factor kappa B subunit 2): biochemical pActivity 5.35
- NPC1 (NPC intracellular cholesterol transporter 1): biochemical pActivity 5.45
- RAB9A (RAB9A, member RAS oncogene family): biochemical pActivity 5.35
- RECQL (RecQ like helicase): biochemical pActivity 6.65
- RELA (RELA proto-oncogene, NF-kB subunit): biochemical pActivity 5.35
- SMN1 (survival of motor neuron 1, telomeric): biochemical pActivity 4.9
